RAB23
Homo sapiens, miEAA, NPInter mature

microRNAs (89):
- hsa-miR-10b-3p
- hsa-miR-1248
- hsa-miR-183-3p
- hsa-miR-320c
- hsa-miR-888-3p
- hsa-miR-320d
- hsa-miR-1262
- hsa-miR-182-3p
- hsa-miR-374b-3p
- hsa-miR-622
- hsa-miR-331-3p
- hsa-miR-363-3p
- hsa-miR-30d-3p
- hsa-miR-3163
- hsa-miR-629-3p
- hsa-miR-875-3p
- hsa-miR-299-3p
- hsa-miR-410-3p
- hsa-miR-32-3p
- hsa-miR-424-3p
- hsa-miR-195-3p
- hsa-miR-125b-2-3p
- hsa-miR-3140-3p
- hsa-miR-200c-3p
- hsa-miR-92a-1-5p
- hsa-miR-10a-3p
- hsa-miR-200b-3p
- hsa-miR-30b-3p
- hsa-miR-15b-3p
- hsa-miR-498-5p
- hsa-miR-23b-3p
- hsa-miR-561-3p
- hsa-miR-432-3p
- hsa-miR-219a-2-3p
- hsa-miR-320b
- hsa-miR-338-3p
- hsa-miR-92b-3p
- hsa-miR-2113
- hsa-miR-320a-3p
- hsa-miR-31-3p
- hsa-miR-197-3p
- hsa-miR-4326
- hsa-miR-3145-3p
- hsa-miR-513a-3p
- hsa-miR-23a-3p
- hsa-miR-4276
- hsa-miR-374a-3p
- hsa-miR-1207-3p
- hsa-miR-758-3p
- hsa-miR-20b-3p
- hsa-miR-3115
- hsa-miR-615-3p
- hsa-miR-320e
- hsa-miR-3152-3p
- hsa-miR-33b-3p
- hsa-miR-30e-3p
- hsa-miR-9-3p
- hsa-miR-369-3p
- hsa-miR-380-3p
- hsa-miR-545-3p
- hsa-miR-330-3p
- hsa-miR-586
- hsa-miR-3128
- hsa-miR-323a-3p
- hsa-miR-367-3p
- hsa-miR-1271-5p
- hsa-miR-3156-5p
- hsa-miR-25-3p
- hsa-miR-30a-3p
- hsa-miR-150-3p
- hsa-miR-15a-3p
- hsa-miR-509-3p
- hsa-miR-548l
- hsa-miR-6835-3p
- hsa-miR-548s
- hsa-miR-429
- hsa-miR-770-5p
- hsa-miR-508-3p
- hsa-miR-30c-1-3p
- hsa-miR-1238-3p
- hsa-miR-202-3p
- hsa-miR-33a-3p
- hsa-miR-16-1-3p
- hsa-miR-509-3-5p
- hsa-miR-96-3p
- hsa-miR-548u
- hsa-miR-497-3p
- hsa-miR-376a-5p
- hsa-miR-1287-5p
